Keratitis
Homo sapiens, Human Phenotype Ontology gene annotations

Inflammation of the cornea.

Identifier: HP:0000491
Synonyms: Corneal inflammation
Parent terms: is a Abnormal corneal epithelium morphology; is a Inflammatory abnormality of the eye
Child terms with annotated genes: Keratoconjunctivitis (65); Punctate keratitis (6)

Genes with this phenotype in their diseases (51):
- ALOX12B (arachidonate 12-lipoxygenase, 12R type): Congenital ichthyosiform erythroderma (ORPHA:79394, frequent); Lamellar ichthyosis (ORPHA:313, occasional)
- NLRP3 (NLR family pyrin domain containing 3): keratitis fugax hereditaria (OMIM:148200, 34/34)
- SULT2B1 (sulfotransferase family 2B member 1): Congenital ichthyosiform erythroderma (ORPHA:79394, frequent); Lamellar ichthyosis (ORPHA:313, occasional)
- ABCA12 (ATP binding cassette subfamily A member 12): Congenital ichthyosiform erythroderma (ORPHA:79394, frequent); Lamellar ichthyosis (ORPHA:313, occasional)
- CYP4F22 (cytochrome P450 family 4 subfamily F member 22): Lamellar ichthyosis (ORPHA:313, occasional)
- ERCC3 (ERCC excision repair 3, TFIIH core complex helicase subunit): Xeroderma pigmentosum (ORPHA:910, frequent)
- CTLA4 (cytotoxic T-lymphocyte associated protein 4): Granulomatosis with polyangiitis (ORPHA:900, occasional)
- PTPN22 (protein tyrosine phosphatase non-receptor type 22): Granulomatosis with polyangiitis (ORPHA:900, occasional)
- POLH (DNA polymerase eta): xeroderma pigmentosum variant type (OMIM:278750); Xeroderma pigmentosum variant (ORPHA:90342, frequent)
- IKBKG (inhibitor of nuclear factor kappa B kinase regulatory subunit gamma): incontinentia pigmenti (OMIM:308300)
- PNPLA1 (patatin like domain 1, omega-hydroxyceramide transacylase): Congenital ichthyosiform erythroderma (ORPHA:79394, frequent)
- WAS (WASP actin nucleation promoting factor): Wiskott-Aldrich syndrome (ORPHA:906, occasional)
- FGFR2 (fibroblast growth factor receptor 2): Crouzon syndrome (OMIM:123500)
- COL4A6 (collagen type IV alpha 6 chain): X-linked Alport syndrome-diffuse leiomyomatosis (ORPHA:1018, occasional)
- ZEB1 (zinc finger E-box binding homeobox 1): corneal dystrophy, Fuchs endothelial, 6 (OMIM:613270)
- SLC35C1 (solute carrier family 35 member C1): Leukocyte adhesion deficiency type II (ORPHA:99843, occasional)
- CRLF1 (cytokine receptor like factor 1): Cold-induced sweating syndrome 1 (OMIM:272430)
- NIPAL4 (NIPA like domain containing 4): Congenital ichthyosiform erythroderma (ORPHA:79394, frequent); Lamellar ichthyosis (ORPHA:313, occasional)
- PAX6 (paired box 6): Autosomal dominant keratitis (ORPHA:2334, obligate); autosomal dominant keratitis (OMIM:148190)
- ALOXE3 (arachidonate epidermal lipoxygenase 3): Congenital ichthyosiform erythroderma (ORPHA:79394, frequent); Lamellar ichthyosis (ORPHA:313, occasional)
- FRG1 (FSHD region gene 1): Facioscapulohumeral dystrophy (ORPHA:269, frequent)
- CLTCL1 (clathrin heavy chain like 1): Congenital insensitivity to pain with severe intellectual disability (ORPHA:453510, frequent)
- GJB6 (gap junction protein beta 6): KID syndrome (ORPHA:477, frequent)
- ERCC5 (ERCC excision repair 5, endonuclease): Xeroderma pigmentosum (ORPHA:910, frequent)
- MBTPS2 (membrane bound transcription factor peptidase, site 2): keratosis follicularis spinulosa decalvans, X-linked (OMIM:308800); IFAP syndrome 1, with or without BRESHECK syndrome (OMIM:308205); Ichthyosis follicularis-alopecia-photophobia syndrome (ORPHA:2273, occasional)
- ERCC6 (ERCC excision repair 6, chromatin remodeling factor): De Sanctis-Cacchione syndrome (OMIM:278800)
- ERCC2 (ERCC excision repair 2, TFIIH core complex helicase subunit): xeroderma pigmentosum group D (OMIM:278730); Xeroderma pigmentosum (ORPHA:910, frequent)
- IL6ST (interleukin 6 cytokine family signal transducer): hyper-IgE recurrent infection syndrome 4, autosomal recessive (OMIM:618523, 1/1)
- DUX4 (double homeobox 4): Facioscapulohumeral dystrophy (ORPHA:269, frequent)
- TP63 (tumor protein p63): EEC syndrome (ORPHA:1896, frequent)
- CERS3 (ceramide synthase 3): Congenital ichthyosiform erythroderma (ORPHA:79394, frequent)
- NTRK1 (neurotrophic receptor tyrosine kinase 1): hereditary sensory and autonomic neuropathy type 4 (OMIM:256800)
- PRTN3 (proteinase 3): Granulomatosis with polyangiitis (ORPHA:900, occasional)
- DDB2 (damage specific DNA binding protein 2): xeroderma pigmentosum group E (OMIM:278740); Xeroderma pigmentosum (ORPHA:910, frequent)
- SREBF1 (sterol regulatory element binding transcription factor 1): IFAP syndrome 2 (OMIM:619016, 4/12)
- HLA-DPA1 (major histocompatibility complex, class II, DP alpha 1): Granulomatosis with polyangiitis (ORPHA:900, occasional)
- SDR9C7 (short chain dehydrogenase/reductase family 9C member 7): Congenital ichthyosiform erythroderma (ORPHA:79394, frequent); Lamellar ichthyosis (ORPHA:313, occasional)
- GJB2 (gap junction protein beta 2): KID syndrome (ORPHA:477, frequent); autosomal dominant keratitis-ichthyosis-hearing loss syndrome (OMIM:148210, 1/1)
- NOD2 (nucleotide binding oligomerization domain containing 2): Blau syndrome (ORPHA:90340, very frequent)
- XPC (XPC complex subunit, DNA damage recognition and repair factor): xeroderma pigmentosum group C (OMIM:278720); Xeroderma pigmentosum (ORPHA:910, frequent)
- ERCC4 (ERCC excision repair 4, endonuclease catalytic subunit): Xeroderma pigmentosum (ORPHA:910, frequent)
- SMCHD1 (structural maintenance of chromosomes flexible hinge domain containing 1): Facioscapulohumeral dystrophy (ORPHA:269, frequent)
- LIPN (lipase family member N): Lamellar ichthyosis (ORPHA:313, occasional)
- DUX4L1 (double homeobox 4 like 1 (pseudogene)): Facioscapulohumeral dystrophy (ORPHA:269, frequent)
- TGM1 (transglutaminase 1): Congenital ichthyosiform erythroderma (ORPHA:79394, frequent); Lamellar ichthyosis (ORPHA:313, occasional)
- PLEC (plectin): epidermolysis bullosa simplex 5B, with muscular dystrophy (OMIM:226670)
- DNMT3B (DNA methyltransferase 3 beta): Facioscapulohumeral dystrophy (ORPHA:269, frequent)
- COL4A5 (collagen type IV alpha 5 chain): X-linked Alport syndrome-diffuse leiomyomatosis (ORPHA:1018, occasional)
- XPA (XPA, DNA damage recognition and repair factor): xeroderma pigmentosum group A (OMIM:278700); Xeroderma pigmentosum (ORPHA:910, frequent)
- ASPRV1 (aspartic peptidase retroviral like 1): Lamellar ichthyosis (ORPHA:313, occasional)
- HLA-DPB1 (major histocompatibility complex, class II, DP beta 1): Granulomatosis with polyangiitis (ORPHA:900, occasional)

Further genes annotated to more specific terms (56):
- GTF2H5 (general transcription factor IIH subunit 5)
- AEBP1 (AE binding protein 1)
- PTCRA (pre T cell antigen receptor alpha)
- MTTP (microsomal triglyceride transfer protein)
- DBR1 (debranching RNA lariats 1)
- SCN9A (sodium voltage-gated channel alpha subunit 9)
- CCR1 (C-C motif chemokine receptor 1)
- LYZ (lysozyme)
- FBN1 (fibrillin 1)
- FOXC1 (forkhead box C1)
- UBAC2 (UBA domain containing 2)
- AAAS (aladin WD repeat nucleoporin)
- UROD (uroporphyrinogen decarboxylase)
- TARS1 (threonyl-tRNA synthetase 1)
- IARS2 (isoleucyl-tRNA synthetase 2, mitochondrial)
- GMPPA (GDP-mannose pyrophosphorylase A)
- RNF125 (ring finger protein 125)
- HLA-DRB1 (major histocompatibility complex, class II, DR beta 1)
- GTF2E2 (general transcription factor IIE subunit 2)
- IL10 (interleukin 10)
- LBR (lamin B receptor)
- ERCC8 (ERCC excision repair 8, CSA ubiquitin ligase complex subunit)
- MPLKIP (M-phase specific PLK1 interacting protein)
- UROS (uroporphyrinogen III synthase)
- TRIM44 (TRIM family member 44)
- TLR4 (toll like receptor 4)
- GATA1 (GATA binding protein 1)
- FAS (Fas cell surface death receptor)
- STAT4 (signal transducer and activator of transcription 4)
- CARS1 (cysteinyl-tRNA synthetase 1)
- IFNGR1 (interferon gamma receptor 1)
- GSN (gelsolin)
- BTNL2 (butyrophilin like 2)
- FGF10 (fibroblast growth factor 10)
- AARS1 (alanyl-tRNA synthetase 1)
- ATP2A2 (ATPase sarcoplasmic/endoplasmic reticulum Ca2+ transporting 2)
- EPCAM (epithelial cell adhesion molecule)
- AIRE (autoimmune regulator)
- HLA-B (major histocompatibility complex, class I, B)
- HLCS (holocarboxylase synthetase)
- IL12A-AS1 (IL12A antisense RNA 1)
- IL12A (interleukin 12A)
- NLRP1 (NLR family pyrin domain containing 1)
- HPD (4-hydroxyphenylpyruvate dioxygenase)
- IL23R (interleukin 23 receptor)
- MEFV (MEFV innate immunity regulator, pyrin)
- RNF113A (ring finger protein 113A)
- ZFX (zinc finger protein X-linked)
- COL17A1 (collagen type XVII alpha 1 chain)
- KLRC4 (killer cell lectin like receptor C4)
- MAB21L1 (mab-21 like 1)
- TRAPPC11 (trafficking protein particle complex subunit 11)
- RECQL (RecQ like helicase)
- C4A (complement C4A (Chido/Rodgers blood group))
- ERAP1 (endoplasmic reticulum aminopeptidase 1)
- FGFR3 (fibroblast growth factor receptor 3)
